Organism: Homo sapiens
Source: miEAA, miRTarBase mature

microRNAs (1):
- hsa-miR-26b-5p

microRNA set: DEFA3
